Isoprenaline Action Pathway
Rattus norvegicus, SMPDB, Enrichment Map gene sets

Identifier: SMP0000663
Note: members projected from human orthologs

Genes (39):
Kcnj3 Kcnj11 Adrb1 Tpm2 Kcnd3 Kcnq1 Atp1a3 Kcnj2 Kcnj4 Atp1b3 Cacna2d2 Scn5a Atp1b1 Atp1a4 Dlg1 Prkaca Sntb1 Abcc9 Hcn4 Kcnj8 Cacna1c Kcne2 Fxyd2 Kcne1 Kcnk1
Atp1a1 Atp2a2 Chrm2 Kcna5 Atp1a2 Cacna1h Kcnj5 Cacna1g Slc8a1 Kcnh2 Abcc8 Snta1 Cacnb1 Atp1b2
